# somite (part 3 of 5)

Organism: Danio rerio
Source: Alliance of Genome Resources curated wild-type expression
Aspect: zebrafish anatomy

Undifferentiated mesodermal components of early trunk or tail segments or metameres, derived from paraxial mesoderm; forms myotomes, sclerotomes and perhaps dermatomes.

Genes expressed here, continued:
- rac3a: (Segmentation:10-13 somites, RNA in situ); (Segmentation:14-19 somites, RNA in situ); 2 more
- shroom2a: (Segmentation:14-19 somites, RNA in situ)
- myo1b: (Segmentation:14-19 somites, RNA in situ) PMID:18078791
- khdrbs1b: (Segmentation:26+ somites, RNA in situ); (Pharyngula:Prim-5, RNA in situ); 1 more
- zgc:92242: (Segmentation:14-19 somites, RNA in situ)
- cmlc1: (Segmentation:14-19 somites, RNA in situ) PMID:19607825
- cfl2: (Segmentation:14-19 somites, RNA in situ)
- egfl6: (Pharyngula:Prim-5, RNA in situ) PMID:27780917; (Segmentation:5-9 somites, RNA in situ); 9 more
- dnajc2: (Segmentation:14-19 somites, RNA in situ)
- pa2g4a: (Segmentation:14-19 somites, RNA in situ); (Segmentation:26+ somites, RNA in situ); 2 more
- chaf1a: (Segmentation:14-19 somites, RNA in situ)
- actc1b: (Segmentation:14-19 somites, RNA in situ); (Segmentation:5-9 somites, RNA in situ); 5 more
- sb:cb663: (Segmentation:14-19 somites, RNA in situ)
- sephs3: (Segmentation:20-25 somites, RNA in situ); (Segmentation:26+ somites, RNA in situ); 1 more
- adh5: (Segmentation:14-19 somites, RNA in situ) PMID:12622732
- hoxa3a (homeobox A3a): (Segmentation:14-19 somites, RNA in situ); (Segmentation:5-9 somites, RNA in situ); 2 more
- ptk7a (protein tyrosine kinase 7a): (Segmentation:10-13 somites, RNA in situ) PMID:23533179
- ncor2: (Segmentation:1-4 somites, RNA in situ); (Segmentation:5-9 somites, RNA in situ); 2 more
- ago4: (Pharyngula:Prim-5, RNA in situ) PMID:20448148
- tlcd5a: (Segmentation:20-25 somites, RNA in situ)
- col5a2a: (Hatching:Long-pec, RNA in situ); (Segmentation:5-9 somites, RNA in situ); 6 more
- hmgb1a: (Segmentation:5-9 somites, RNA in situ) PMID:20804857
- myl1: (Segmentation:14-19 somites, RNA in situ); (Segmentation:20-25 somites, RNA in situ); 4 more
- cilp: (Segmentation:14-19 somites, RNA in situ)
- ptgr2: (Segmentation:14-19 somites, RNA in situ)
- anxa11a: (Segmentation:1-4 somites, RNA in situ); (Segmentation:5-9 somites, RNA in situ); 2 more
- nhsa: (Segmentation:10-13 somites, RNA in situ) PMID:21693519; (Pharyngula:Prim-5, RNA in situ) PMID:21693519
- sb:eu783 (sb:eu783): (Segmentation:14-19 somites, RNA in situ)
- npm1b: (Pharyngula:Prim-5, RNA in situ) PMID:20197555
- nrip1b: (Segmentation:5-9 somites, RNA in situ); (Segmentation:10-13 somites, RNA in situ); 4 more
- homeza: (Pharyngula:Prim-5, RNA in situ); (Segmentation:26+ somites, RNA in situ); 2 more
- cox5aa: (Segmentation:14-19 somites, RNA in situ)
- pcbp3 (poly(rC) binding protein 3): (Segmentation:5-9 somites, RNA in situ) PMID:32007595
- srlb: (Segmentation:14-19 somites, RNA in situ) PMID:17699609; (Segmentation:14-19 somites, RNA in situ)
- arhgap28: (Segmentation:14-19 somites, RNA in situ)
- bmpr1ba (bone morphogenetic protein receptor type 1Ba): (Segmentation:1-4 somites, RNA in situ); (Segmentation:10-13 somites, RNA in situ); 6 more
- jak1: (Segmentation:5-9 somites, RNA in situ); (Segmentation:1-4 somites, RNA in situ); 1 more
- sb:cb319: (Segmentation:14-19 somites, RNA in situ)
- sb:cb100: (Segmentation:14-19 somites, RNA in situ)
- csrnp1b: (Segmentation:14-19 somites, RNA in situ)
- dachd: (Segmentation:20-25 somites, RNA in situ) PMID:17276339; (Segmentation:14-19 somites, RNA in situ) PMID:17276339
- myca: (Segmentation:10-13 somites, RNA in situ); (Pharyngula:Prim-5, RNA in situ); 5 more
- ppdpfa: (Segmentation:20-25 somites, RNA in situ) PMID:19067490; (Segmentation:5-9 somites, RNA in situ) PMID:19067490; 6 more
- pmp22a: (Pharyngula:Prim-5, RNA in situ); (Segmentation:20-25 somites, RNA in situ); 2 more
- mtmr8 (myotubularin related protein 8): (Segmentation:1-4 somites, RNA in situ); (Segmentation:5-9 somites, RNA in situ); 2 more
- fgfr2: (Segmentation:5-9 somites, RNA in situ) PMID:14516681
- ptprfa: (Pharyngula:Prim-5, RNA in situ) PMID:11731262
- svopl: (Segmentation:14-19 somites, RNA in situ)
- gsna: (Segmentation:20-25 somites, RNA in situ); (Pharyngula:Prim-25, RNA in situ); 3 more
- notch1a: (Segmentation:20-25 somites, RNA in situ) PMID:25230933; (Segmentation:5-9 somites, RNA in situ) PMID:25230933; 3 more
- got2b: (Pharyngula:Prim-5, RNA in situ); (Segmentation:20-25 somites, RNA in situ); 2 more
- qars1: (Pharyngula:Prim-5, RNA in situ) PMID:34872004
- amotl2a: (Segmentation:10-13 somites, RNA in situ) PMID:17293535; (Segmentation:10-13 somites, RNA in situ); 4 more
- nr6a1a (nuclear receptor subfamily 6, group A, member 1a): (Pharyngula:Prim-5, RNA in situ) PMID:41733738; (Segmentation:14-19 somites, RNA in situ) PMID:41733738; 2 more
- peli1b: (Segmentation:5-9 somites, RNA in situ) PMID:30716445; (Segmentation:14-19 somites, RNA in situ) PMID:30716445
- rras: (Pharyngula:Prim-15, RNA in situ) PMID:21262462
- chchd10: (Segmentation:10-13 somites, RNA in situ); (Segmentation:1-4 somites, RNA in situ); 2 more
- epha4a: (Segmentation:10-13 somites, RNA in situ) PMID:15766754; (Segmentation:10-13 somites, RNA in situ) PMID:13678588
- mespba: (Segmentation:10-13 somites, RNA in situ) PMID:10725245; (Segmentation:10-13 somites, RNA in situ) PMID:22723933; 10 more
- ahcyl2b: (Segmentation:20-25 somites, RNA in situ); (Pharyngula:Prim-5, RNA in situ); 2 more
- snai2: (Segmentation:14-19 somites, RNA in situ) PMID:30208064; (Pharyngula:Prim-5, RNA in situ) PMID:30208064; 8 more
- bhlhe41: (Segmentation:26+ somites, RNA in situ) PMID:19578937
- hoxd9a: (Pharyngula:Prim-25, RNA in situ) PMID:17851529
- kdm7aa (lysine demethylase 7A a): (Segmentation:14-19 somites, RNA in situ); (Pharyngula:Prim-5, RNA in situ); 2 more
- krcp: (Pharyngula:Prim-5, RNA in situ) PMID:18243489; (Segmentation:5-9 somites, RNA in situ) PMID:18243489
- bgnb: (Segmentation:1-4 somites, RNA in situ); (Segmentation:10-13 somites, RNA in situ); 1 more
- mafaa: (Segmentation:14-19 somites, RNA in situ)
- chpf2: (Segmentation:14-19 somites, RNA in situ) PMID:23703795; (Segmentation:5-9 somites, RNA in situ) PMID:23703795
- kif26ab (kinesin family member 26Ab): (Segmentation:10-13 somites, RNA in situ); (Segmentation:5-9 somites, RNA in situ); 1 more
- dpf3: (Pharyngula:Prim-25, RNA in situ) PMID:18765789
- appa: (Segmentation:14-19 somites, RNA in situ) PMID:11862463; (Segmentation:10-13 somites, RNA in situ) PMID:11862463; 2 more
- plpp3: (Pharyngula:Prim-5, RNA in situ) PMID:27088892
- sb:cb681: (Segmentation:14-19 somites, RNA in situ)
- stc2a: (Segmentation:14-19 somites, RNA in situ)
- itga6a: (Pharyngula:Prim-5, RNA in situ); (Segmentation:26+ somites, RNA in situ); 2 more
- cxcr4b: (Segmentation:10-13 somites, RNA in situ); (Segmentation:10-13 somites, RNA in situ) PMID:13679919; 10 more
- pinx1: (Segmentation:20-25 somites, RNA in situ); (Segmentation:14-19 somites, RNA in situ); 2 more
- sb:cb846: (Segmentation:20-25 somites, RNA in situ); (Pharyngula:Prim-5, RNA in situ); 2 more
- mapkbp1: (Pharyngula:Prim-5, RNA in situ) PMID:28089251; (Pharyngula:Prim-15, RNA in situ) PMID:28089251
- tgm2a: (Segmentation:14-19 somites, RNA in situ)
- lpin1a: (Pharyngula:Prim-5, RNA in situ) PMID:33456573; (Segmentation:5-9 somites, RNA in situ) PMID:33456573
- hccsb: (Segmentation:14-19 somites, RNA in situ)
- sox6: (Segmentation:14-19 somites, RNA in situ) PMID:21880783; (Segmentation:10-13 somites, RNA in situ) PMID:21880783
- mdfi (MyoD family inhibitor): (Segmentation:14-19 somites, RNA in situ)
- snu13b: (Segmentation:14-19 somites, RNA in situ)
- arhgap17a: (Segmentation:26+ somites, RNA in situ); (Segmentation:20-25 somites, RNA in situ); 1 more
- hoxc8a: (Segmentation:20-25 somites, RNA in situ); (Pharyngula:Prim-5, RNA in situ); 3 more
- leo1: (Segmentation:10-13 somites, RNA in situ) PMID:20178782; (Pharyngula:Prim-5, RNA in situ) PMID:20178782; 2 more
- pvalb2: (Segmentation:14-19 somites, RNA in situ); (Segmentation:26+ somites, RNA in situ); 3 more
- mmp2: (Pharyngula:Prim-5, immunohistochemistry) PMID:31795436; (Segmentation:14-19 somites, RNA in situ)
- mymx: (Pharyngula:Prim-15, RNA in situ) PMID:29078404; (Pharyngula:Prim-5, RNA in situ) PMID:29078404
- fstl1b (follistatin like 1b): (Segmentation:26+ somites, RNA in situ); (Segmentation:20-25 somites, RNA in situ); 5 more
- hsp90aa1.1 (heat shock protein 90 alpha family class A member 1, tandem duplicate 1): (Segmentation:14-19 somites, RNA in situ) PMID:19141670; (Segmentation:14-19 somites, RNA in situ); 12 more
- igfbp5b: (Segmentation:10-13 somites, RNA in situ); (Segmentation:14-19 somites, RNA in situ); 3 more
- oxct1a: (Pharyngula:Prim-5, RNA in situ); (Segmentation:20-25 somites, RNA in situ)
- vcla: (Hatching:Long-pec, RNA in situ) PMID:23840804
- ptch2: (Segmentation:20-25 somites, RNA in situ) PMID:16626681; (Segmentation:20-25 somites, RNA in situ) PMID:24849601; 28 more
- ube2l3a: (Segmentation:14-19 somites, RNA in situ)
- nop14: (Segmentation:14-19 somites, RNA in situ)
- myf5: (Segmentation:5-9 somites, RNA in situ) PMID:32345657; (Segmentation:5-9 somites, RNA in situ) PMID:16386728; 40 more
- hspa5: (Pharyngula:Prim-5, RNA in situ)
- sb:cb951: (Segmentation:14-19 somites, RNA in situ)
- atp2a1 (ATPase sarcoplasmic/endoplasmic reticulum Ca2+ transporting 1): (Segmentation:26+ somites, RNA in situ); (Segmentation:20-25 somites, RNA in situ); 7 more
- imp4: (Segmentation:14-19 somites, RNA in situ)
- ndnf: (Pharyngula:Prim-5, RNA in situ) PMID:23559552
- ccdc3a: (Segmentation:14-19 somites, RNA in situ) PMID:26740941
- ctcf: (Segmentation:14-19 somites, RNA in situ) PMID:21288905; (Pharyngula:Prim-5, RNA in situ) PMID:21288905; 4 more
- farsb (phenylalanyl-tRNA synthetase subunit beta): (Pharyngula:Prim-5, RNA in situ); (Segmentation:26+ somites, RNA in situ); 2 more
- id:ibd1043: (Pharyngula:Prim-5, RNA in situ)
- plce1 (phospholipase C, epsilon 1): (Pharyngula:Prim-5, RNA in situ) PMID:19332147; (Hatching:Long-pec, RNA in situ) PMID:19332147
- fgf1a: (Segmentation:14-19 somites, RNA in situ) PMID:17219402; (Pharyngula:Prim-5, RNA in situ) PMID:17219402
- apln: (Hatching:Long-pec, RNA in situ) PMID:24311379
- plppr1: (Segmentation:5-9 somites, RNA in situ); (Segmentation:1-4 somites, RNA in situ); 1 more
- rgs3b: (Segmentation:14-19 somites, RNA in situ)
- arl4aa: (Segmentation:5-9 somites, RNA in situ); (Segmentation:10-13 somites, RNA in situ); 1 more
- il17rd (interleukin 17 receptor D): (Segmentation:5-9 somites, RNA in situ) PMID:20452340; (Segmentation:5-9 somites, RNA in situ); 7 more
- tfeb: (Segmentation:14-19 somites, RNA in situ) PMID:21932325
- mgst3a: (Segmentation:20-25 somites, RNA in situ); (Pharyngula:Prim-5, RNA in situ); 1 more
- dusp6: (Segmentation:5-9 somites, RNA in situ) PMID:17576618
- myl13: (Segmentation:14-19 somites, RNA in situ); (Hatching:Long-pec, RNA in situ) PMID:18343897
- rbis: (Pharyngula:Prim-5, RNA in situ); (Segmentation:14-19 somites, RNA in situ)
- recql5: (Larval:Day 4, RNA in situ) PMID:17483412; (Pharyngula:Prim-15, RNA in situ) PMID:17483412; 7 more
- rcn3: (Segmentation:20-25 somites, RNA in situ); (Pharyngula:Prim-5, RNA in situ); 1 more
- tufm: (Segmentation:14-19 somites, RNA in situ)
- tpm2: (Segmentation:14-19 somites, RNA in situ)
- furina (furin, paired basic amino acid cleaving enzyme a): (Segmentation:14-19 somites, RNA in situ) PMID:38032088; (Segmentation:10-13 somites, RNA in situ) PMID:38032088
- sb:eu700 (sb:eu700): (Segmentation:14-19 somites, RNA in situ)
- id2a: (Segmentation:14-19 somites, RNA in situ) PMID:16252281
- ndel1b: (Segmentation:20-25 somites, RNA in situ) PMID:17482883; (Segmentation:20-25 somites, RNA in situ); 6 more
- col15a1b: (Segmentation:20-25 somites, RNA in situ); (Segmentation:14-19 somites, RNA in situ) PMID:21044700; 6 more
- bhik: (Segmentation:1-4 somites, RNA in situ); (Segmentation:10-13 somites, RNA in situ); 2 more
- vdac2: (Pharyngula:Prim-5, RNA in situ); (Pharyngula:Prim-25, RNA in situ)
- cyria: (Pharyngula:Prim-5, RNA in situ); (Pharyngula:Prim-5, RNA in situ) PMID:27827822; 8 more
- pax3b: (Pharyngula:Prim-5, RNA in situ) PMID:18417109; (Pharyngula:Prim-5, RNA in situ) PMID:23760954
- hapln1a: (Segmentation:14-19 somites, RNA in situ) PMID:19267601
- atp2b1a: (Segmentation:14-19 somites, RNA in situ)
- sulf1 (sulfatase 1): (Segmentation:14-19 somites, RNA in situ) PMID:20981828; (Segmentation:14-19 somites, RNA in situ) PMID:23583585; 1 more
- rrp1: (Segmentation:14-19 somites, RNA in situ)
- dhrs3b (dehydrogenase/reductase 3b): (Segmentation:20-25 somites, RNA in situ); (Segmentation:26+ somites, RNA in situ); 1 more
- mylz3: (Segmentation:5-9 somites, RNA in situ); (Hatching:Long-pec, RNA in situ); 5 more
- slc12a7b: (Segmentation:14-19 somites, RNA in situ)
- ptprma: (Segmentation:14-19 somites, RNA in situ)
- tnnt2d: (Pharyngula:Prim-15, RNA in situ) PMID:29636379
- chpfb: (Hatching:Long-pec, RNA in situ) PMID:23703795; (Pharyngula:Prim-5, RNA in situ) PMID:23703795
- bcl2l16: (Hatching:Long-pec, RNA in situ) PMID:23942336; (Pharyngula:Prim-5, RNA in situ) PMID:23942336
- ncs1a (neuronal calcium sensor 1a): (Hatching:Long-pec, RNA in situ) PMID:19320994; (Pharyngula:Prim-25, RNA in situ) PMID:19320994; 6 more
- hoxb1a: (Segmentation:10-13 somites, RNA in situ) PMID:9799433
- smtnl2: (Segmentation:14-19 somites, RNA in situ)
- ogdha: (Segmentation:14-19 somites, RNA in situ)
- enc3: (Segmentation:5-9 somites, RNA in situ) PMID:23201577
- mibp2: (Segmentation:14-19 somites, RNA in situ) PMID:20566368; (Segmentation:14-19 somites, RNA in situ); 6 more
- im:7146467: (Segmentation:14-19 somites, RNA in situ)
- sox11a: (Segmentation:5-9 somites, RNA in situ) PMID:15809039; (Segmentation:14-19 somites, RNA in situ) PMID:15809039; 2 more
- fosl2: (Pharyngula:Prim-5, RNA in situ) PMID:36077499; (Hatching:Long-pec, RNA in situ) PMID:36077499; 1 more
- tjp1a: (Segmentation:14-19 somites, RNA in situ) PMID:17632043; (Hatching:Long-pec, RNA in situ) PMID:17632043
- ndst1b: (Segmentation:14-19 somites, RNA in situ) PMID:25767878; (Segmentation:5-9 somites, RNA in situ) PMID:25767878
- id1: (Segmentation:26+ somites, RNA in situ); (Segmentation:14-19 somites, RNA in situ); 7 more
- gnl3: (Pharyngula:Prim-5, RNA in situ)
- calcrla: (Segmentation:1-4 somites, RNA in situ) PMID:18326814; (Segmentation:10-13 somites, RNA in situ) PMID:18326814
- rhov: (Segmentation:5-9 somites, RNA in situ); (Segmentation:14-19 somites, RNA in situ); 2 more
- cygb1: (Segmentation:14-19 somites, RNA in situ); (Segmentation:5-9 somites, RNA in situ); 2 more
- id:ibd5116: (Pharyngula:Prim-5, RNA in situ)
- gyg1a: (Segmentation:14-19 somites, RNA in situ)
- casq2: (Segmentation:14-19 somites, RNA in situ)
- epha2b: (Segmentation:5-9 somites, RNA in situ); (Segmentation:14-19 somites, RNA in situ); 1 more
- acta1b: (Segmentation:14-19 somites, RNA in situ) PMID:19141670; (Segmentation:10-13 somites, RNA in situ) PMID:19141670; 2 more
- fkbp10b: (Segmentation:14-19 somites, RNA in situ)
- pdgfra: (Segmentation:10-13 somites, RNA in situ); (Segmentation:5-9 somites, RNA in situ); 5 more
- thrap3a: (Segmentation:10-13 somites, RNA in situ); (Segmentation:5-9 somites, RNA in situ); 2 more
- arl4cb: (Pharyngula:Prim-5, RNA in situ); (Segmentation:26+ somites, RNA in situ); 1 more
- mmp14a: (Segmentation:14-19 somites, RNA in situ); (Segmentation:20-25 somites, RNA in situ); 2 more
- wu:fb63c04: (Pharyngula:Prim-25, RNA in situ); (Pharyngula:Prim-5, RNA in situ)
- selenof (selenoprotein F): (Segmentation:10-13 somites, RNA in situ); (Segmentation:20-25 somites, RNA in situ); 5 more
- tgfbr2b: (Segmentation:20-25 somites, RNA in situ) PMID:28087636; (Pharyngula:Prim-5, RNA in situ) PMID:27499523; 7 more
- csgalnact2: (Pharyngula:Prim-5, RNA in situ) PMID:23703795
- mfap2: (Pharyngula:Prim-5, RNA in situ) PMID:16469878; (Segmentation:14-19 somites, RNA in situ) PMID:16469878; 1 more
- aldh1l1: (Pharyngula:Prim-5, RNA in situ) PMID:24747731
- ago3b: (Pharyngula:Prim-5, RNA in situ) PMID:20448148
- rrs1 (ribosome biogenesis regulator 1 homolog): (Segmentation:14-19 somites, RNA in situ)
- txlnba: (Segmentation:14-19 somites, RNA in situ); (Pharyngula:Prim-5, RNA in situ); 2 more
- raph1b: (Segmentation:14-19 somites, RNA in situ)
- mat2ab: (Pharyngula:Prim-5, RNA in situ) PMID:22480165
- fbxo5: (Segmentation:10-13 somites, RNA in situ) PMID:18480162
- pcdh7b: (Segmentation:20-25 somites, RNA in situ); (Segmentation:26+ somites, RNA in situ); 2 more
- rpf2: (Segmentation:14-19 somites, RNA in situ)
- cyp1d1: (Segmentation:14-19 somites, RNA in situ)
- mybpc2b: (Segmentation:14-19 somites, RNA in situ)
- ppan: (Segmentation:14-19 somites, RNA in situ)
- uba2: (Segmentation:5-9 somites, RNA in situ) PMID:34040189
- bysl: (Segmentation:14-19 somites, RNA in situ)
- cdx4 (caudal type homeobox 4): (Segmentation:1-4 somites, RNA in situ) PMID:15708563; (Segmentation:5-9 somites, RNA in situ) PMID:15708563; 2 more
- pdss1: (Segmentation:14-19 somites, RNA in situ)
- sema3ab (sema domain, immunoglobulin domain (Ig), short basic domain, secreted, (semaphorin) 3Ab): (Segmentation:20-25 somites, RNA in situ) PMID:16607654; (Segmentation:20-25 somites, RNA in situ) PMID:17699603; 1 more
- ncam1a: (Segmentation:20-25 somites, RNA in situ); (Pharyngula:Prim-5, RNA in situ); 1 more
- ext1b: (Pharyngula:Prim-5, RNA in situ) PMID:15614771; (Segmentation:5-9 somites, RNA in situ) PMID:15614771; 1 more
- quob: (Segmentation:14-19 somites, RNA in situ)
- hif1an: (Pharyngula:Prim-5, RNA in situ) PMID:25347788
- polr1c: (Segmentation:14-19 somites, RNA in situ)
- sgcb: (Segmentation:5-9 somites, RNA in situ) PMID:18459070
- tcf4: (Segmentation:20-25 somites, RNA in situ) PMID:21544580
- srfb: (Segmentation:14-19 somites, RNA in situ)
- sema3fa: (Segmentation:20-25 somites, RNA in situ) PMID:17699603
- ndufa9a: (Segmentation:14-19 somites, RNA in situ)
- dselb: (Segmentation:14-19 somites, RNA in situ) PMID:25793894; (Pharyngula:Prim-5, RNA in situ) PMID:25793894; 1 more
- dtna: (Hatching:Long-pec, RNA in situ) PMID:18042440
- pdcd10a: (Hatching:Long-pec, RNA in situ) PMID:20592472
- rnf11b: (Segmentation:26+ somites, RNA in situ) PMID:22609198
- zic3: (Segmentation:14-19 somites, RNA in situ); (Segmentation:5-9 somites, RNA in situ); 2 more
- myom1a: (Segmentation:14-19 somites, RNA in situ); (Pharyngula:Prim-5, RNA in situ) PMID:31644553
- dmrt2a: (Segmentation:14-19 somites, RNA in situ) PMID:18358846; (Segmentation:14-19 somites, RNA in situ); 13 more
- stac3: (Segmentation:14-19 somites, RNA in situ)
- prox1a: (Pharyngula:Prim-5, immunohistochemistry) PMID:18815277; (Pharyngula:Prim-5, RNA in situ); 5 more
- wnt9a: (Segmentation:14-19 somites, RNA in situ) PMID:27806298; (Segmentation:20-25 somites, RNA in situ) PMID:27806298; 1 more
- lars1b (leucyl-tRNA synthetase 1b): (Segmentation:20-25 somites, RNA in situ); (Segmentation:14-19 somites, RNA in situ); 2 more
- ehd1b (EH domain containing 1b): (Segmentation:14-19 somites, RNA in situ)
- cnp: (Segmentation:14-19 somites, RNA in situ)
- pcdh15a: (Segmentation:1-4 somites, RNA in situ) PMID:15634702
- fndc3a: (Pharyngula:Prim-15, RNA in situ) PMID:31527654; (Pharyngula:Prim-5, RNA in situ) PMID:31527654
- fev: (Segmentation:10-13 somites, RNA in situ) PMID:32231307
- hoxa9a: (Segmentation:10-13 somites, RNA in situ) PMID:16457800
- id:ibd2247: (Segmentation:14-19 somites, RNA in situ); (Pharyngula:Prim-5, RNA in situ); 1 more
- rrbp1b (ribosome binding protein 1b): (Segmentation:20-25 somites, RNA in situ); (Pharyngula:Prim-5, RNA in situ); 1 more
- prps1a (phosphoribosyl pyrophosphate synthetase 1A): (Segmentation:14-19 somites, RNA in situ)
- arhgap12b: (Segmentation:14-19 somites, RNA in situ); (Segmentation:5-9 somites, RNA in situ); 2 more
- ndufb11: (Segmentation:14-19 somites, RNA in situ)
- sb:cb560: (Segmentation:20-25 somites, RNA in situ); (Segmentation:1-4 somites, RNA in situ); 5 more
- snai1a: (Segmentation:1-4 somites, RNA in situ) PMID:8306883; (Segmentation:1-4 somites, RNA in situ); 19 more
- dub: (Segmentation:1-4 somites, RNA in situ) PMID:17013396; (Segmentation:10-13 somites, RNA in situ) PMID:17013396; 2 more
- eif3ja (eukaryotic translation initiation factor 3, subunit Ja): (Pharyngula:Prim-5, RNA in situ); (Segmentation:26+ somites, RNA in situ); 2 more
- ablim3: (Segmentation:14-19 somites, RNA in situ)
- fbln1: (Segmentation:14-19 somites, RNA in situ) PMID:22771579
- mcm3: (Segmentation:14-19 somites, RNA in situ); (Pharyngula:Prim-5, RNA in situ); 2 more
- cited2: (Segmentation:5-9 somites, RNA in situ); (Segmentation:1-4 somites, RNA in situ); 1 more
- col22a1: (Pharyngula:Prim-5, RNA in situ) PMID:24131632
- iars1: (Segmentation:5-9 somites, RNA in situ) PMID:27426735; (Pharyngula:Prim-5, RNA in situ) PMID:34872004; 2 more
- im:7135980 (im:7135980): (Pharyngula:Prim-5, RNA in situ); (Segmentation:20-25 somites, RNA in situ); 2 more
- eif4g1b: (Pharyngula:Prim-25, RNA in situ); (Pharyngula:Prim-5, RNA in situ); 1 more
- fgf8b: (Segmentation:14-19 somites, RNA in situ) PMID:19562753
- grem1b: (Pharyngula:Prim-5, RNA in situ); (Segmentation:20-25 somites, RNA in situ); 2 more
- khdrbs1a: (Hatching:Long-pec, RNA in situ); (Pharyngula:Prim-5, RNA in situ); 1 more
- rhot1a: (Pharyngula:Prim-5, RT-PCR) PMID:31824944; (Hatching:Long-pec, RT-PCR) PMID:31824944
- cobl: (Pharyngula:Prim-5, RNA in situ) PMID:23203810
- lrig1: (Segmentation:14-19 somites, RNA in situ)
- ets1: (Segmentation:10-13 somites, RNA in situ); (Segmentation:1-4 somites, RNA in situ); 1 more
- ext1a: (Segmentation:14-19 somites, RNA in situ) PMID:15614771
- dyrk3: (Pharyngula:Prim-5, RNA in situ); (Segmentation:14-19 somites, RNA in situ); 3 more
- im:7159118: (Segmentation:14-19 somites, RNA in situ); (Segmentation:10-13 somites, RNA in situ); 2 more
- sipa1l2a: (Segmentation:14-19 somites, RNA in situ)
- ssb: (Pharyngula:Prim-5, RNA in situ); (Segmentation:5-9 somites, RNA in situ); 2 more
- tnnc1b (troponin C type 1b (slow)): (Pharyngula:Prim-5, RNA in situ) PMID:19842183; (Segmentation:10-13 somites, RNA in situ) PMID:21880783
- sec24d: (Segmentation:20-25 somites, RNA in situ) PMID:20442775; (Hatching:Long-pec, RNA in situ) PMID:20442775
- dhrs7ca: (Segmentation:14-19 somites, RNA in situ)
- hspa4a: (Pharyngula:Prim-5, RNA in situ) PMID:21557452
- sb:cb429: (Segmentation:14-19 somites, RNA in situ); (Segmentation:5-9 somites, RNA in situ); 2 more
- auts2a (activator of transcription and developmental regulator AUTS2 a): (Pharyngula:Prim-5, RNA in situ) PMID:28626003; (Segmentation:14-19 somites, RNA in situ) PMID:28626003; 1 more
- im:7137180: (Segmentation:1-4 somites, RNA in situ); (Segmentation:10-13 somites, RNA in situ); 1 more
- smyd1b: (Pharyngula:Prim-5, RNA in situ) PMID:30817176; (Segmentation:5-9 somites, RNA in situ) PMID:18231586; 11 more
- fbn3: (Segmentation:5-9 somites, RNA in situ) PMID:18816837; (Segmentation:20-25 somites, RNA in situ) PMID:18816837
- col1a1b: (Segmentation:14-19 somites, RNA in situ)
- scn5lab: (Segmentation:20-25 somites, RNA in situ) PMID:16615064
- pcdh10b: (Segmentation:26+ somites, RNA in situ) PMID:16261626; (Segmentation:1-4 somites, RNA in situ) PMID:16261626; 9 more
- mob4: (Segmentation:20-25 somites, RNA in situ) PMID:36915897; (Segmentation:26+ somites, RNA in situ) PMID:36915897; 1 more
- arfip2b: (Segmentation:26+ somites, RNA in situ); (Segmentation:14-19 somites, RNA in situ); 5 more
- myl2b: (Hatching:Long-pec, RNA in situ) PMID:18343897
- cdt1: (Segmentation:14-19 somites, RNA in situ) PMID:19307597
- sb:cb215: (Segmentation:14-19 somites, RNA in situ)
- pdlim3a: (Hatching:Long-pec, RNA in situ) PMID:17045553
- cdkn1ca: (Pharyngula:Prim-5, RNA in situ) PMID:21147088; (Segmentation:20-25 somites, RNA in situ) PMID:21147088; 1 more
- desi2: (Segmentation:20-25 somites, RNA in situ); (Pharyngula:Prim-5, RNA in situ); 2 more
- tdh: (Segmentation:14-19 somites, RNA in situ)
- rdh8a: (Segmentation:5-9 somites, RNA in situ); (Segmentation:10-13 somites, RNA in situ); 1 more
- inka1b (inka box actin regulator 1b): (Segmentation:14-19 somites, RNA in situ)
- ntd5: (Segmentation:20-25 somites, RNA in situ); (Pharyngula:Prim-5, RNA in situ); 1 more
- mtus2b: (Pharyngula:Prim-5, RNA in situ); (Segmentation:26+ somites, RNA in situ); 1 more
- cyp26a1: (Segmentation:20-25 somites, RNA in situ) PMID:19735730; (Segmentation:14-19 somites, RNA in situ)
- hmgb3a: (Segmentation:14-19 somites, RNA in situ)
- drd3: (Segmentation:14-19 somites, RNA in situ) PMID:15188433
- wnt5b: (Segmentation:5-9 somites, RNA in situ) PMID:9007236; (Segmentation:5-9 somites, RNA in situ); 6 more
- nop2: (Segmentation:14-19 somites, RNA in situ); (Segmentation:5-9 somites, RNA in situ); 2 more
- plekhh1: (Segmentation:10-13 somites, RNA in situ) PMID:17065323; (Segmentation:14-19 somites, RNA in situ) PMID:17065323; 6 more
- noc4l: (Pharyngula:Prim-5, RNA in situ); (Segmentation:14-19 somites, RNA in situ); 2 more
- mad2l1: (Segmentation:14-19 somites, RNA in situ)
- eif3i (eukaryotic translation initiation factor 3, subunit I): (Pharyngula:Prim-5, RNA in situ) PMID:25147179; (Pharyngula:Prim-25, RNA in situ) PMID:25147179
- pcsk5b: (Segmentation:14-19 somites, RNA in situ) PMID:20882679; (Pharyngula:Prim-5, RNA in situ) PMID:20882679; 2 more
- cbx5: (Segmentation:14-19 somites, RNA in situ); (Pharyngula:Prim-5, RNA in situ)
- itgb1b (integrin subunit beta 1b): (Pharyngula:Prim-5, RNA in situ) PMID:30566586; (Segmentation:14-19 somites, RNA in situ); 2 more
- plekho1b: (Segmentation:20-25 somites, RNA in situ) PMID:22553210
- pfklb: (Pharyngula:Prim-5, RNA in situ); (Segmentation:20-25 somites, RNA in situ); 1 more
- mkxb: (Pharyngula:Prim-5, RNA in situ)
- smad4a: (Segmentation:14-19 somites, RNA in situ) PMID:21159776
- eno1a: (Segmentation:14-19 somites, RNA in situ)
- lypd6: (Segmentation:20-25 somites, RNA in situ) PMID:23987510; (Segmentation:14-19 somites, RNA in situ); 4 more
- grwd1: (Segmentation:1-4 somites, RNA in situ); (Segmentation:26+ somites, RNA in situ); 5 more
- abl2: (Segmentation:14-19 somites, RNA in situ)
- auts2b: (Segmentation:5-9 somites, RNA in situ) PMID:28626003; (Segmentation:14-19 somites, RNA in situ) PMID:28626003; 1 more
- itga5: (Segmentation:26+ somites, RNA in situ); (Segmentation:5-9 somites, RNA in situ) PMID:15809040; 6 more
- oaz2b: (Hatching:Pec-fin, RNA in situ) PMID:17049757
- im:7152121 (im:7152121): (Segmentation:14-19 somites, RNA in situ)
- ypel1: (Segmentation:14-19 somites, RNA in situ)
- xirp1: (Pharyngula:Prim-5, immunohistochemistry) PMID:22355335; (Hatching:Long-pec, immunohistochemistry) PMID:22355335; 2 more
- bicra: (Segmentation:1-4 somites, RNA in situ); (Segmentation:5-9 somites, RNA in situ); 2 more
- sphk2: (Segmentation:20-25 somites, RNA in situ) PMID:25907554
- serpinf1: (Pharyngula:Prim-5, RNA in situ); (Segmentation:20-25 somites, RNA in situ); 1 more
- rasl11a: (Segmentation:14-19 somites, RNA in situ); (Segmentation:20-25 somites, RNA in situ); 2 more
- twist1b: (Segmentation:14-19 somites, RNA in situ) PMID:17685477; (Segmentation:20-25 somites, RNA in situ) PMID:17685477; 1 more
- tjp3 (tight junction protein 3): (Hatching:Long-pec, RNA in situ) PMID:17632043; (Segmentation:14-19 somites, RNA in situ) PMID:17632043
- dld: (Pharyngula:Prim-5, RNA in situ) PMID:9425132; (Segmentation:14-19 somites, immunohistochemistry) PMID:28648842; 18 more
- tjp2b (tight junction protein 2b (zona occludens 2)): (Segmentation:26+ somites, RNA in situ); (Hatching:Long-pec, RNA in situ) PMID:17632043; 8 more
- gas1a: (Pharyngula:Prim-5, RNA in situ)

Identifier: ZFA:0000155
Parent terms: is a anatomical entity; is a portion of tissue; part of trunk
Child terms with annotated genes: somite 1 (17); somite 5 (11); somite 20 (2); somite 11 (6); somite 14 (5); somite 17 (2); somite 2 (17); somite 3 (20); somite 7 (5); somite 12 (5); somite 15 (2); somite 18 (2); somite 21 (2); somite 4 (13); somite 8 (3); somite 10 (4); somite 13 (4); somite 16 (2); somite 19 (2); somite 22 (2); somite 6 (6); somite 9 (3); muscle pioneer (53); migratory slow muscle precursor cell (10); somite border (57)
